Transcription factor: E2F4 (E2F transcription factor 4)
Species: Homo sapiens
Database: TransmiR v3, literature

Activated microRNAs (1):
- hsa-mir-449: Saos2, ChIP; PMID 31068677
